Organism: Homo sapiens
Source: Harmonizome dataset GO Biological Process Annotations
Set type: biological process
Association: gene-biological process associations from curated gene annotations
Measurement: association by literature curation

Genes (46):
- AKT1 (AKT serine/threonine kinase 1)
- ATF4 (activating transcription factor 4)
- BAG5 (BAG cochaperone 5)
- BMP7 (bone morphogenetic protein 7)
- CD36 (CD36 molecule (CD36 blood group))
- FBLN5 (fibulin 5)
- FBXW7 (F-box and WD repeat domain containing 7)
- GPR37 (G protein-coupled receptor 37)
- GPR37L1 (G protein-coupled receptor 37 like 1)
- GPX1 (glutathione peroxidase 1)
- HDAC6 (histone deacetylase 6)
- HGF (hepatocyte growth factor)
- HIF1A (hypoxia inducible factor 1 subunit alpha)
- HP (haptoglobin)
- HSPB1 (heat shock protein family B (small) member 1)
- HTRA2 (HtrA serine peptidase 2)
- INS (insulin)
- LRRK2 (leucine rich repeat kinase 2)
- MAPK7 (mitogen-activated protein kinase 7)
- MCL1 (MCL1 apoptosis regulator, BCL2 family member)
- MET (MET proto-oncogene, receptor tyrosine kinase)
- MMP3 (matrix metallopeptidase 3)
- NFE2L2 (NFE2 like bZIP transcription factor 2)
- NME5 (NME/NM23 family member 5)
- NOL3 (nucleolar protein 3)
- NONO (non-POU domain containing octamer binding)
- NOX1 (NADPH oxidase 1)
- P4HB (prolyl 4-hydroxylase subunit beta)
- PARK7 (Parkinsonism associated deglycase)
- PDIA2 (protein disulfide isomerase family A member 2)
- PDILT (protein disulfide isomerase like, testis expressed)
- PINK1 (PTEN induced kinase 1)
- PRKN (parkin RBR E3 ubiquitin protein ligase)
- PYCR1 (pyrroline-5-carboxylate reductase 1)
- RACK1 (receptor for activated C kinase 1)
- SFPQ (splicing factor proline and glutamine rich)
- SIRT1 (sirtuin 1)
- SNCA (synuclein alpha)
- SOD1 (superoxide dismutase 1)
- SOD2 (superoxide dismutase 2)
- STK26 (serine/threonine kinase 26)
- SZT2 (SZT2 subunit of KICSTOR complex)
- TRAP1 (TNF receptor associated protein 1)
- TXN (thioredoxin)
- UBQLN1 (ubiquilin 1)
- VNN1 (vanin 1)

Gene set: regulation of cellular response to oxidative stress
Any process that modulates the frequency, rate or extent of cellular response to oxidative stress. (Gene Ontology, GO_1900407)
Link: http://amigo.geneontology.org/amigo/term/GO:1900407
